Organism: Homo sapiens
Source: miEAA, TAM Function precursor

microRNAs (2):
- hsa-mir-132
- hsa-mir-133b

microRNA set: Estradiol Synthesis
